Disease: Adult Non-Hodgkin Lymphoma
Species: Homo sapiens
Database: DisGeNET, all sources
UMLS: C0220605
Class: Neoplastic Process

Score 0.1 to 0.3 (9):
ALK, BCL2, BCL6, MS4A1, TNFRSF8, IL10, TNF, TP53, KRT20

Score below 0.1, mostly text-mined (361):
CD19, CSF3, MYC, RTEL1, EZH2, CCND1, MTHFR, ABCB1, NAT2, IGH, IL2, LTA, PDLIM7, CDKN2A, FCGR3A, NPM1, NAT1, ERCC2, AHR, ARR3, SERPING1, CASR, CD28, CD34, CD40,
CD44, CD47, CDKN2B, CXADR, MDM2, NBN, NPAS2, PLK1, PRKAR1A, CXCL12, SPG7, TP73, VDR, VEGFA, TNFSF10, NR1I3, TRIM13, NLRP2, CXADRP1, H3P10, AKT1, FAS, BCR, CXCR5, CALM1,
CALM2, CALM3, CASP10, KRIT1, CCND3, CD22, CD40LG, CTLA4, CYP2E1, EPO, FGFR4, FH, H2AX, IFI27, IL2RA, IL6, IRF4, LEP, LEPR, MCL1, MMP2, MOS, MRE11, NCAM1, PAX5,
PSMD9, RAF1, RNASE3, STAT3, AURKA, TRAF1, TYMS, XRCC1, TNFRSF10B, HDAC9, HDAC6, RAD50, ZNRD2, MRPL28, DCTN6, SUB1, KLRK1, TBC1D9, SMUG1, NXT1, CD274, TMED7, TLR9, BACH2, CAMKMT,
ARHGAP24, CLEC4D, TICAM2, ASPG, LINC01194, MEF2B, TMED7-TICAM2, KLRC4-KLRK1, ERVK-32, H3P9, H3P23, PARP1, ANG, ANPEP, XIAP, APRT, KLK3, FASLG, RHOA, ATM, B2M, BAX, BCL2L1, BCL3, BLM,
BRAF, BTK, TSPO, CASP3, CASP8, CAT, CAV3, SERPINA6, CCND2, CD33, CD37, CD38, CD59, CD79B, CDC6, CDK2, CDK6, CD52, CEBPA, CMA1, CCR7, COMT, CRY2, CSF3R, CTNNB1,
CYBA, CYP1B1, CYP2B6, CYP2C9, CYP17A1, CD55, DCC, ACE, DDIT3, DNMT1, EIF4A2, EIF4E, EIF4G1, ERBB2, ETS1, FCGR1A, FCGR2A, FCGR3B, FGF2, FGFR1, FOXO1, MTOR, G6PD, GBA1, GPR34,
GPT, GSTM1, GSTM3, GSTP1, MSH6, GZMB, HIC1, HLA-G, HMGB1, HOXC5, HOXC6, HRAS, HSPA1L, HSPA4, HSPD1, IRF8, IL4, IL10RA, IL13, IDO1, INSR, ISG20, ISL1, KRT81, LAIR1,
LGALS7, LMNA, LTK, SH2D1A, MDM4, MFAP1, KMT2A, MMP1, MMP9, ABCC1, MSH2, MTAP, MTR, MYCN, MYD88, NFKB1, NME1, NPY, NPR2, ORC4, P2RX7, PEBP1, SERPINA5, PCNA, PDGFRA,
PDGFRB, PIM1, PIK3CD, PLAG1, PLXNA2, PML, PON1, MAP2K1, PRL, PROS1, RELN, PSMB9, PTEN, PTPN6, PTPN13, PTPRC, RB1, RORA, RORB, RPS6, RRM1, CCL21, SEMG1, SHMT1, SLC16A1,
SRC, SST, TAT, TCF3, TRBV20OR9-2, TERC, TFRC, TGFB1, TIMP1, TIMP2, TJP1, TSPAN7, TNFAIP3, TNFRSF1B, TYRO3, UCP1, VIPR1, ZMYM2, CXCR4, PRRC2A, GPANK1, ADAM12, KMT2D, CLLS2, TCL1A,
H4C9, H4C1, H4C4, H4C6, H4C12, H4C11, H4C3, H4C8, H4C2, H4C5, H4C13, H4C14, NR0B2, DYRK2, TP63, TNFRSF14, TNFRSF10A, PER3, BCL10, LIMD1, SOCS3, NPEPPS, CLOCK, NCOR2, TCL1B,
BCL2L11, SMC4, TNIP1, SLCO1B1, KHDRBS1, TNFSF13B, HSPH1, CHEK2, TPX2, ACSBG1, TNFAIP8, PART1, HPGDS, MCAT, IGHV3OR16-7, IGHV3-69-1, MCTS1, ICOS, PSAT1, ERVW-1, SMARCAL1, DERL2, PLEKHO1, TMEM260, CFC1,
DHX33, AICDA, C6orf47, CXCL16, IGAN1, ERVK-6, PLEKHG2, RAPH1, MARCKSL1, WLS, CARD11, NLRP3, MIR155HG, TNFRSF13C, H4C16, RBM45, SLCO6A1, RMDN2, GSTK1, KMT5A, LOC390714, MIR150, MIR152, MIR21, MIR28,
MIR148B, H4C15, MIR202, MIR502, SCFV, LGALS7B, ERVK-20, ERVK-18, LOC102723407, LOC102724971, LOC105379528
